# 3-phosphoinositide-dependent protein kinase binding

Organism: Rattus norvegicus
Source: Gene Ontology annotations
Aspect: molecular function
Evidence codes: IDA direct assay; IPI physical interaction

Binding to a 3-phosphoinositide-dependent protein kinase.

Genes annotated directly (3):
- Sgk1 (serum/glucocorticoid regulated kinase 1): enables, IPI with RGD:732664 PMID:10357815
- Ptk2b (protein tyrosine kinase 2 beta): enables, IDA PMID:14585963
- Insr (insulin receptor): enables, IDA PMID:16314505

Identifier: GO:0043423
Synonyms: phosphatidylinositol-3-phosphate-dependent protein kinase binding
Parent terms: is a protein kinase binding
